microRNA set: SLA
Species: Homo sapiens
Database: miEAA, NPInter mature

microRNAs (5):
hsa-miR-149-3p, hsa-miR-152-3p, hsa-miR-22-3p, hsa-miR-3064-3p, hsa-miR-6504-3p
